larval lateral VNC glial cell
Drosophila melanogaster, FlyBase phenotype annotations (phenotypic class, or the anatomical structure affected)

Larval glial cell that derives from the embryonic lateral cord.

Identifier: FBbt:00005673
Synonyms: lateral cord glia
Parent terms: is a glial cell

Genes whose perturbation gives this phenotype (1):
- repo (reversed polarity): repo<64> PMID:19635453
